MAFA (MAF bZIP transcription factor A)
Homo sapiens, TFLink, small-scale evidence

Targets (2):
- PC (pyruvate carboxylase): inferred by curator [TRRUST]; PMID 17149590, 29087512
- INS (insulin): inferred by curator [KEGG_via_DoRothEA, TRRUST]; PMID 21830322, 16461554, 29087512, 27899662
